Organism: Homo sapiens
Source: ChEA3 tissue library, endocrine glands
Content: genes co-expressed with the factor in samples of this tissue

Co-expressed genes (300):
PCARE HMGB3P22 ZNF324B CH17-124M20.1 GSC RP11-259G18.1 DIPK1C TMPRSS5 PXT1 ZNRF2P3 RP11-311D14.1 ANKRD34C AL022578.1 AC026954.6 BPIFA4P TRBV10-3 TRAV10 SLC26A3 APOA5 SOX21 HNRNPCL3 BCRP8 ROPN1 SAXO1 H2AC10P
AC003002.4 SETP3 LONRF2P2 SOX3 NKX2-3 GTF2F2P2 TMPRSS11E TGM7 RP11-720N19.1 FCF1P1 CYCSP26 AC067940.1 LRRC53 OR10AE3P BTBD10P2 GNAT2 RP11-554D15.2 CRCT1 PITX2 HRCT1 CAPNS2 HNRNPCL4 LNP1 AC005077.8 SUPT20HL1
DBP MYADML2 OR2K2 PPDPFL RP11-573M3.3 FAM74A3 MAB21L1 RP11-54F2.1 RP11-382B18.3 TLK1P1 AC011295.1 FXYD1 H3C6 RP4-614C10.1 FXYD3 BNIP3P39 CERS3 RP11-797J4.1 SMR3B RP11-475E11.9 ZBED8 UCP3 RP11-90E9.1 KLF1 SGCG
CLCA1 DEFA4 HDC SOX2 PCDHB6 TRAV26-2 TRAV4 AC003002.6 RBM14-RBM4 KLHL38 APOA4 PMS2P7 VN1R83P FBXO39 RP11-343C2.10 FSCN2 NPPC ITM2A ZNF750 TREHP1 TNMD ANKRD34A RP11-336N8.3 WBP1 ADRB2
ENPP7P2 RP11-540D14.8 CRYBB3 HSD11B1 SDR16C5 AC004076.9 ASPN RP4-791K14.2 RNF39 FOXA1 U91328.2 PON3 TULP1 NTF4 SOX10 HOXA13 SLU7 PMS2CL CTD-2224J9.8 RSRP1 C2CD4B RPL12P2 KRT6B RP11-3K24.3 LRRC37A3
H2BC20P CTD-2006C1.13 H3-7 TRIM80P LPAR6 RP11-211G3.2 LRRC14B CLC CTD-3222D19.2 SOX9 SUMO2P17 CDC42P1 CIMAP1A H2AC12 PODXL LOC100421166 RP11-723O4.6 MYPN RFESD CCR10 CLDN8 VAMP1 PACSIN1 ASB2 SMPX
RASD1 PRPF3 TCF15 H3C11 RP11-578F21.1 RPS6P7 PPP1R3E C12orf42 H2BC21 NKX2-1 TMEM253 MFSD8 FP325317.1 ADGRF3 AC008694.3 CNKSR1 AC008268.2 CDH5 NRARP PKDREJ AL590762.11 ANKRD36BP1 MAGED4 ATF1 ZGPAT
AC092570.3 PMS2P2 ADK RP11-195F19.5 ITPRID1 CTD-2554C21.1 ZNF263 H4C16 MTCO1P48 ARRDC2 ABCB5 EIF1AX SPRR3 ABRA SEPTIN7P9 TMEM243 CACNB1 LRRN1 DUOXA1 LIN28AP1 CTC-441N14.4 PAX7 WRAP53 CX3CR1 PDE4D
TRAF4 ADRB1 C19orf81 ZNF8-ERVK3-1 PIGV PI16 BRD2 CAV3 M1AP RXRB VEGFA TNFSF13 WNT2 ICOS VWA1 LMO3 XPC PNISR FHIP1B ZNF586 NANOGNBP2 HEY2 ITPKB TPPP3 SELENOW
KRT27 TNFRSF4 UBTFL8 PROCA1 TRAT1 USP43 CHRNG KLF9 LRP2BP HELQ GJA1P1 CIMAP1B SLCO1C1 TRAF6 HERPUD1 MEOX2 GRB7 DUOX1 AC000078.5 TAF6L ID1 ATG13 DNAJB12 EGFLAM EPM2AIP1
H2BC7 RTL1 RAB4B-EGLN2 TMEM204 RP11-383G6.4 DNAJB4 ENPP7P11 CLEC3B CNOT4 RAPGEF3 ANKRD2 RING1 C6orf52 ZNF474 SCX SPRY1 RPL13A CACNG1 HNRNPA1P27 TLE3 SDR42E2 LPAR2 ARMC5 PDE8B HEY1
IER2 IP6K2 PMS2P1 ANKRD35 KERA SALL4P7 SLCO2A1 AC069368.3 PACSIN3 TRIM13 MARCKSL1 APOBEC2 SEMA3F ROBO4 VN1R81P NALF2 PLPP1 IL22RA1 RNF146 NPM1P24 POU5F1P3 TEX22 ZSCAN18 AC073052.1 ADCYAP1

Transcription factor: HES1 (hes family bHLH transcription factor 1)
